Organism: Drosophila melanogaster
Source: Alliance of Genome Resources curated wild-type expression

Genes expressed here (2):
- DAT (Dopamine transporter): (adult stage, in situ reporter) PMID:26627257
- Oamb (Octopamine receptor in mushroom bodies): (adult stage, in situ reporter) PMID:25548178

Structure: mushroom body beta lobe slice 1
Proximal-most slice of the mushroom body beta lobe.
Identifier: FBbt:00100280
Synonyms: beta lobe 1; beta1; beta1 compartment; mushroom body beta lobe segment 1; mushroom body beta lobe shaft
Parent terms: is a mushroom body beta lobe slice
